# molecular_function

Organism: Bos taurus
Source: Gene Ontology annotations
Aspect: molecular function
Further genes annotated only to more specific terms: 15114
Evidence codes: IEA electronic annotation; ND no data

A molecular process that can be carried out by the action of a single macromolecular machine, usually via direct physical interactions with other molecular entities. Function in this sense denotes an action, or activity, that a gene product (or a complex) performs.

Genes annotated directly (2):
- MIR105A (microRNA mir-105a): enables, IEA
- MIR105B (microRNA mir-105b): enables, IEA

Genes annotated directly: enables, ND (12):
- AIPL1 (aryl hydrocarbon receptor interacting protein like 1)
- BLCAP (BLCAP apoptosis inducing factor)
- C9H6orf163 (chromosome 9 C6orf163 homolog)
- CDPF1 (cysteine rich DPF motif domain containing 1)
- ETFRF1 (electron transfer flavoprotein regulatory factor 1)
- FAM13A (family with sequence similarity 13 member A)
- FLYWCH2 (FLYWCH family member 2)
- IGF1 (insulin like growth factor 1)
- METTL9 (methyltransferase 9, His-X-His N1(pi)-histidine)
- RTF2 (replication termination factor 2)
- TMA7 (translation machinery associated 7 homolog)
- TP53I11 (tumor protein p53 inducible protein 11)

Complexes and other annotated entities (1):
- Bta-Mir-105-P2_pre stem-loop: enables, IEA

Identifier: GO:0003674
Synonyms: molecular function
Child terms with annotated genes: cytoskeletal motor activity (101); catalytic activity (5344); signal sequence receptor activity (12); structural molecule activity (799); transporter activity (1144); binding (9740); electron transfer activity (50); antioxidant activity (60); cargo receptor activity (61); protein folding chaperone (68); translation regulator activity (32); molecular transducer activity (1855); molecular adaptor activity (734); molecular function regulator activity (1905); molecular carrier activity (223); transcription regulator activity (1320); general transcription initiation factor activity (36); molecular sequestering activity (53); molecular template activity (2); fusogenic activity (35); ATP-dependent activity (553); RNA folding chaperone (6); protein-containing complex destabilizing activity (9); protein-containing complex stabilizing activity (4); pore-forming activity (2); membrane destabilizing activity (7); molecular tag activity (19); membrane bending activity (1); translation factor activity (67)
